spinal cord roof plate
Mus musculus, Alliance of Genome Resources curated wild-type expression

Identifier: EMAPA:17586
Parent terms: is a central nervous system roof plate; part of spinal cord
Aspect: anatomical structure

Genes expressed here (63):
- Mir9-2 (microRNA 9-2): (TS20, RNA in situ) PMID:23134481
- Slk (STE20-like kinase): (TS22, immunohistochemistry) PMID:12480135
- Gtf2ird1 (general transcription factor II I repeat domain-containing 1): (TS22, immunohistochemistry) PMID:12971990; (TS20, immunohistochemistry) PMID:12971990; 1 more
- Msx2 (msh homeobox 2): (TS20, RNA in situ) PMID:7720556; (TS20, RNA in situ) PMID:8887328
- Celsr1 (cadherin, EGF LAG seven-pass G-type receptor 1): (TS21, RNA in situ) PMID:11677057
- Slit2 (slit guidance ligand 2): (TS24, RNA in situ) PMID:10349621; (TS21, RNA in situ) PMID:10349621; 2 more
- Wnt3a (WNT family member 3A): (TS20, RNA in situ) PMID:8756299; (TS20, RNA in situ) PMID:8050356; 4 more
- Sall3 (spalt like transcription factor 3): (TS20, RNA in situ) PMID:8798152
- Ntmt2 (N-terminal Xaa-Pro-Lys N-methyltransferase 2): (TS21, RNA in situ) PMID:39349721
- Epha5 (Eph receptor A5): (TS21, knock-in reporter) PMID:17952132
- Fgf1 (fibroblast growth factor 1): (TS23, RNA in situ) PMID:21267068
- Tpbg (trophoblast glycoprotein): (TS23, RNA in situ) PMID:21267068
- Stam2 (signal transducing adaptor molecule (SH3 domain and ITAM motif) 2): (TS24, RNA in situ) PMID:22143071; (TS20, knock-in reporter) PMID:22143071; 3 more
- Bmper (BMP-binding endothelial regulator): (TS20, RNA in situ) PMID:19026994
- Ncam1 (neural cell adhesion molecule 1): (TS20, immunohistochemistry) PMID:8722511
- Efnb1 (ephrin B1): (TS20, immunohistochemistry) PMID:11306625
- Sema3c (sema domain, immunoglobulin domain (Ig), short basic domain, secreted, (semaphorin) 3C): (TS20, RNA in situ) PMID:11688557
- Hes1 (hes family bHLH transcription factor 1): (TS20, immunohistochemistry) PMID:23134481; (TS20, immunohistochemistry) PMID:33575260; 1 more
- Nrp2 (neuropilin 2): (TS20, RNA in situ) PMID:11688557
- Cobl (cordon-bleu WH2 repeat): (TS21, knock-in reporter) PMID:14512015; (TS20, knock-in reporter) PMID:14512015
- P3h2 (prolyl 3-hydroxylase 2): (TS23, RNA in situ) PMID:21267068
- Pax3 (paired box 3): (TS20, RNA in situ) PMID:7911756; (TS20, RNA in situ) PMID:8787761
- Adcy1 (adenylate cyclase 1): (TS22, RNA in situ) PMID:20692345; (TS20, RNA in situ) PMID:20692345; 2 more
- Npr3 (natriuretic peptide receptor 3): (TS20, RNA in situ) PMID:19243017; (TS20, RNA in situ) PMID:15196958
- Srgap2 (SLIT-ROBO Rho GTPase activating protein 2): (TS20, RNA in situ) PMID:19137586; (TS21, RNA in situ) PMID:19137586
- Cux2 (cut-like homeobox 2): (TS20, RNA in situ) PMID:12971989
- Opcml (opioid binding protein/cell adhesion molecule-like): (TS21, RNA in situ) PMID:39349721
- Dkk3 (dickkopf WNT signaling pathway inhibitor 3): (TS20, RNA in situ) PMID:10495270
- Wnt1 (WNT family member 1): (TS20, RNA in situ) PMID:12668639; (TS20, RNA in situ) PMID:8050356; 2 more
- Aimp1 (aminoacyl tRNA synthetase complex-interacting multifunctional protein 1): (TS21, RNA in situ) PMID:10878614
- Plxna2 (plexin A2): (TS20, RNA in situ) PMID:11688557
- Wif1 (Wnt inhibitory factor 1): (TS20, RNA in situ) PMID:18586116
- Lsamp (limbic system-associated membrane protein): (TS21, RNA in situ) PMID:39349721; (TS20, RNA in situ) PMID:39349721
- Pgrmc1 (progesterone receptor membrane component 1): (TS20, RNA in situ) PMID:12210140
- Srgap3 (SLIT-ROBO Rho GTPase activating protein 3): (TS21, RNA in situ) PMID:19137586; (TS20, RNA in situ) PMID:19137586
- Mir9-1 (microRNA 9-1): (TS20, RNA in situ) PMID:23134481
- Negr1 (neuronal growth regulator 1): (TS21, RNA in situ) PMID:39349721; (TS20, RNA in situ) PMID:39349721
- Hlx (H2.0-like homeobox): (TS20, RNA in situ) PMID:24764455
- Olig3 (oligodendrocyte transcription factor 3): (TS20, knock-in reporter) PMID:16145668
- Slit3 (slit guidance ligand 3): (TS20, RNA in situ) PMID:10349621
- Cdh6 (cadherin 6): (TS20, RNA in situ) PMID:9675053; (TS20, RNA in situ) PMID:9126293
- Hmgn1 (high mobility group nucleosomal binding domain 1): (TS22, immunohistochemistry) PMID:16382150
- Rbp1 (retinol binding protein 1, cellular): (TS21, RNA in situ) PMID:15765518
- Id2 (inhibitor of DNA binding 2): (TS20, RNA in situ) PMID:7637581
- Ntrk2 (neurotrophic tyrosine kinase, receptor, type 2): (TS20, RNA in situ) PMID:18760367
- Msx1 (msh homeobox 1): (TS20, RNA in situ) PMID:8887328; (TS20, RNA in situ) PMID:8756299
- Gm382 (predicted gene 382): (TS23, RNA in situ) PMID:21267068
- Shisa6 (shisa family member 6): (TS23, RNA in situ) PMID:21267068
- Bcs1l (BCS1 homolog, ubiquinol-cytochrome c reductase complex chaperone): (TS21, immunohistochemistry) PMID:17049929
- Rspo1 (R-spondin 1): (TS20, RNA in situ) PMID:14732490
- Ano1 (anoctamin 1, calcium activated chloride channel): (TS20, RNA in situ) PMID:19059364
- Glis3 (GLIS family zinc finger 3): (TS23, RNA in situ) PMID:21267068
- Anxa4 (annexin A4): (TS20, immunohistochemistry) PMID:8744441; (TS23, immunohistochemistry) PMID:8744441
- Slit1 (slit guidance ligand 1): (TS21, RNA in situ) PMID:10433822
- Wnt3 (WNT family member 3): (TS20, RNA in situ) PMID:15950605; (TS21, RNA in situ) PMID:15950605
- Mid1ip1 (Mid1 interacting protein 1 (gastrulation specific G12-like (zebrafish))): (TS22, RNA in situ) PMID:15070402
- Ntmt1 (N-terminal Xaa-Pro-Lys N-methyltransferase 1): (TS20, RNA in situ) PMID:39349721; (TS21, RNA in situ) PMID:39349721
- Nes (nestin): (TS20, immunohistochemistry) PMID:7956838
- Efnb3 (ephrin B3): (TS20, RNA in situ) PMID:8808709
- Bmp6 (bone morphogenetic protein 6): (TS20, RNA in situ) PMID:8050356
- Robo3 (roundabout guidance receptor 3): (TS21, RNA in situ) PMID:14678835
- Cntn2 (contactin 2): (TS21, RNA in situ) PMID:11807023
- Aldh1a2 (aldehyde dehydrogenase family 1, subfamily A2): (TS20, immunohistochemistry) PMID:11747070
